# ZNF32 human tf ARCHS4 coexpression

Organism: Homo sapiens
Source: Enrichr library ARCHS4 TFs Coexp
Set type: genes whose expression correlates most with the named gene across public RNA-seq samples
Resource: http://amp.pharm.mssm.edu/archs4

Genes (299):
SLC39A3, RP11-156G14.6, TRMT61B, AASDHPPT, TCEAL1, C3orf70, JPT1, CTB-167G5.6, BLCAP, EID1, AL596220.1, WWOX, CAMLG, MFF, MTX1LP, NREP, SNAPIN, UQCRC1, MAGED1, OCIAD2, NFU1, THAP1, AK1, PSPHP1, FRG1HP,
NSUN3, POU6F1, RPL23AP14, BPHL, GGNBP1, FXYD2, HSDL1, PPIEL, STRIP1, RP11-432B6.1, EIF1B, RTL8A, MEF2C, ENO1P3, COA3, SLC10A5, TMEM35A, RPL7AP33, TMEM160, SMURF2P1, SERF1A, MRPL46, SKP1, CIPC, CA5BP1,
INSL6, RPL23AP12, RUFY3, NCBP2, CH17-39B16.1, GSTA4, VPS11, ALDH9A1, NDUFAF3, RP11-722G7.1, DCTN6, LRRTM2, RP11-214N15.5, GNG2, ANAPC13, GET1, TTLL1, VDAC3, MEAF6, BEX1, EMC4, CIBAR1, RP11-606M12.1, RP11-218F4.2, HMGN1P10,
NDUFA5, BEX3, RPL23AP94, FEZ1, SNCAIP, TRO, REEP1, HINT2, DNAJC30, NUDT11, HNRNPA3P11, ASXL3, TTC4, WSB1, NDUFC1, KRT8P26, BICRAL, SSBP2, ABHD14A, ATP6V0B, AMN1, PJA1, CYB561D2, PKIA, BBS4,
ZNF343, ZNF253, MTCO1P46, MACROH2A2, MRPS24, ADGRF5P1, RPS29, FAM110B, TUBA1A, ETFRF1, TMEM209, NKAIN2, TNPO1P3, CTC-563A5.4, CD200, HADH, RBM4B, TCF4, GABARAPL2, COQ9, CHCHD6, TUBB2BP1, FMC1, MORF4L1, RPL36AP15,
MAGED2, ATP5PBP1, KBTBD6, GRIP2, COX10, RPSAP61, MED6, PDE6D, MRPS31P5, ST6GAL1, LCOR, CLLU1, RUFY2, FAHD2CP, LDOC1, SLC6A1, DUSP12, ZNF821, RNF14, DLX5, FNBP1L, TCEAL3, KCTD6, BEX4, ERCC6L2,
RP11-111F5.5, ATP5MC1, ZDHHC8BP, YWHAQ, SP4, LYSMD1, RP4-635E18.9, NAP1L3, PRL, CEP89, RP11-17M15.2, IL1RAPL1, PRDX2, NDUFS2, ATPAF2, SLC25A11, CES4A, RPL12P13, PNMA2, ZBED8, PGBD4P1, DTD1, MPV17, MRPS18A, RP4-631H13.6,
AL162151.3, DMRTC1B, XKR5, RP11-346M5.1, LLNLR-285B5.1, MAGEH1, HUNK, TTLL9, MTLN, IFT81, SCAMP1, TBCB, MLLT11, HMGB3, TTC3P1, SARAF, KIFAP3, RPL30P11, PAIP2, INTS9, NGRN, SPAG16, RPSAP51, ZNF382, FBXL15,
PRAMEF1, RP11-478C6.4, ESD, ACTR10, FXYD6, SYNDIG1, ARL2, SRP14, STARD3NL, PNMA1, HIGD1AP17, HSD17B7, AC092835.2, CSTL1, GABARAP, DPYSL2, MMP16, ATAT1, HPF1, DHRS4L1, DSCAM, BSCL2, HNRNPH3, SLC68A2P, RP11-383F6.1,
HNRNPA3P14, RPSAP44, TUBB2B, ARL9, PPP2R5E, SELENOW, ZNF624, FTSJ1, DGCR6L, LINC00674, RP11-312B8.2, NOL11, FAUP2, RP11-104G3.7, RP11-373E16.1, UCHL1, ELMO2, ZNF280B, ZNF627, NXPH2, GFM2, RP11-64B16.2, CHRNB1, RPS4XP1, LYPLAL1,
RP11-403B2.10, NGDN, PAFAH1B3, RP1-37M3.8, CA14, ATL1, NHP2, KRT18P17, DUT, RP11-453E17.3, ATXN10, BEX2, TNPO1P2, POLR2J4, SYNJ2BP-COX16, CTC-448F2.3, ZNF19, UNC50, SDSL, TUSC3, CUEDC2, GDAP1, GUSBP1, RP11-108B14.4, RP11-269M20.1,
TTI1, POLR2M, GAD2, RP11-329A14.1, LYG2, SGCB, RP11-104G3.2, SCAND1, HOXA6, ZNF292, DYNLT1, IP6K2, TMEM147, UVRAG, ALKBH7, MAGED4B, RP11-454L9.2, AC017080.1, AF186192.5, SCHIP1, CRMP1, BMERB1, USP11, ST3GAL3
